Organism: Mus musculus
Source: miEAA, GO Annotations indirect mature

microRNAs (17):
- mmu-miR-466d-5p
- mmu-miR-758-3p
- mmu-miR-466i-5p
- mmu-miR-7b-5p
- mmu-miR-15a-5p
- mmu-miR-466k
- mmu-miR-17-5p
- mmu-miR-298-5p
- mmu-miR-1a-3p
- mmu-miR-133a-3p
- mmu-miR-301b-3p
- mmu-let-7b-5p
- mmu-miR-466l-5p
- mmu-miR-30e-5p
- mmu-miR-324-3p
- mmu-miR-296-3p
- mmu-miR-223-3p

microRNA set: protein kinase complex (GO:1902911)
